Cell type: VendA_18, allen brain
Species: Homo sapiens
Database: Human Reference Atlas ASCT+B tables
Located in: brain
Organ: allen brain
References: Siletti, Kimberly et al. 2022. "Transcriptomic diversity of cell types across the adult human brain." bioRxiv. https://doi.org/10.1101/2022.10.12.511898; https://doi.org/10.1101/2022.10.12.511898

Gene markers (2):
MGP, MECOM
